positive regulation of gap junction assembly
Caenorhabditis elegans, Gene Ontology annotations

Any process that activates or increases the frequency, rate or extent of gap junction assembly.

Identifier: GO:1903598
Synonyms: up regulation of gap junction assembly; up-regulation of gap junction assembly; upregulation of gap junction assembly
Parent terms: is a positive regulation of cell junction assembly; is a regulation of gap junction assembly
Regulates: positively regulates gap junction assembly
Aspect: biological process
Evidence codes: IMP mutant phenotype

Genes annotated directly (2):
- gex-3 (Membrane-associated protein gex-3): involved in, IMP PMID:33238150
- nlr-1 (Neurexin like receptor 1): involved in, IMP PMID:33238150
